Organism: Homo sapiens
Source: ChEA3 tissue library, all tissues
Content: genes co-expressed with the factor in samples of this tissue

Co-expressed genes (300):
GPA33, CLCA1, CLRN3, CDH17, MYO1A, MEP1A, CDX1, TMIGD1, MOGAT2, GUCY2C, LGALS4, GUCA2A, AOC1, KRT20, PHGR1, CDHR5, BTNL3, NHERF4, CDHR2, EPS8L3, PRR15L, ZG16, CHP2, ENTPD8, MISP,
CDX2, SI, AMN, HSD11B2, ACE2, SLC6A19, TSPAN8, SLC5A1, BTNL8, SLC39A5, XPNPEP2, CES2, GUCA2B, VIL1, FABP2, SLC13A2, SLC10A2, GBA3, CPO, DPEP1, PLS1, MEP1B, PRAP1, EPCAM, APOBEC1,
ALDOB, MUC13, ENPEP, SLC26A3, PTPRH, FABP1, ACSL5, RBP2, SLC7A9, CYP4F12, DHRS11, MTTP, ACE, DEFA6, FABP6, SLC51B, SDCBP2, HHLA2, PPP1R14D, MUC17, USH1C, FAM3D, C11orf86, ITLN2, DGAT1,
CREB3L3, HNF4G, DEFA5, FCGBP, ANPEP, GNA11, SLC15A1, TM4SF20, TMEM253, SLC23A1, SELENOP, BAIAP2L2, NAALADL1, SLC5A12, MALRD1, TUBAL3, FUT3, B3GALT5, MALL, RETNLB, APOA4, NR1I2, UGT2A3, DMBT1, CCL25,
OLFM4, KHK, ADAMDEC1, TMEM54, NR1H4, C17orf78, CLDN7, MTMR11, ST6GALNAC1, MAOA, MUC3A, C1orf115, LRRC66, CDC42EP5, HEPH, MYO1D, IGHA2, VILL, ITLN1, REG3A, SPINK4, HNF4A, CCL15-CCL14, PLA2G2A, MGAM,
SLC5A9, ADGRG7, UGT2B17, CAPN5, MYO7B, PLB1, ALPI, SLC9A3, CLCA4, NXPE4, TFF3, AKR7A3, REG4, CUBN, PBLD, TMEM238L, PLEKHG6, GPR15LG, PLCB3, LYPD8, B3GNT3, PRSS8, POF1B, FAM3B, IL22RA1,
CLDN15, LRRC19, TDP2, SULT1A2, CA7, SOWAHA, MS4A12, TRIM15, MGAM2, SLC13A1, TMEM45B, ABCG2, ST14, TM6SF2, TMEM82, CCDC68, HKDC1, KCNJ13, PCK1, SLC17A4, MYH14, CEACAM5, INAVA, NXPE1, CGN,
ARHGEF16, TRIM31, SLC46A3, ERICH4, PRR15, UNC5CL, AQP8, GGT6, ATP8B1, CA4, GCNT3, TJP3, OAT, ADTRP, HSD17B11, PCK2, UGT1A10, EPB41L4B, GMDS, ANO9, CYP2J2, SLC3A1, CEACAM1, NBL1, CYP4F2,
MS4A10, ENTPD5, PIGR, VDR, CYP2C18, NLRP6, VIPR1, SLC26A2, TINAG, GPR160, RP11-77K12.7, MGAT4B, MYO5B, FXYD3, KLF5, PYY, CES3, UGT1A5, ACADS, NAT2, TMEM37, IGHA1, ADH1C, DPP4, OTC,
SLC44A4, SLC1A1, MYO15B, HPGD, ESRRA, SACK1E, LGALS2, BCL2L15, CLDN23, NEURL1B, SULT1A4, CBLC, IGHV3-74, SUCLG2, SEMA4G, TBX10, FUT6, CLDN3, NOS2, SMIM24, SMPDL3A, GDA, ANKS4B, EPS8L2, ATOH1,
KCNK5, SLC28A1, SMPD3, RETSAT, CMBL, MST1R, CNNM4, TPRN, SLC34A3, MUC2, ERBB3, JCHAIN, SPINT1, RP11-400G3.5, TMPRSS2, GIPC2, SCIN, EPHX2, GPT, DQX1, HDHD3, SOWAHB, BCO1, LGALS3, CDKN2B,
PEPD, CCL11, SEC16B, CASP5, AGPAT2, CCL21, SECTM1, PLA2G12B, CALML4, ELF3, CAPN9, ACY1, TKFC, SLC36A1, TST, TRPM6, IGKV3D-11, CDHR1, GSDMB, ATP1A1, SLC6A20, GATA5, CNDP2, ITM2C, SLC9A2

Transcription factor: ISX (intestine specific homeobox)
